Organism: Mus musculus (genes given as human orthologs)
Source: Harmonizome dataset MPO Gene-Phenotype Associations
Set type: phenotype
Association: gene-phenotype associations from phenotyping studies of knockout mice
Measurement: association by various assays depending on phenotype

Genes (4):
- AHR (aryl hydrocarbon receptor)
- NOTCH2 (notch receptor 2)
- SEMA3E (semaphorin 3E)
- VSX2 (visual system homeobox 2)

Set: abnormal hyaloid artery morphology
any structural anomaly of the artery which arises from the dorsal ophthalmic artery and enters the eye cup through the optic (choroid) fissure; the hyaloid artery is contained within the optic stalk of the eye, extends from the optic disc through the vitreous humor to the lens, and serves to supply nutrients to the developing lens in the growing fetus; it usually regresses (around 2 weeks after birth in mice and before birth in humans), with its proximal portion remaining as the central artery of the retina; regression of the hyaloid artery leaves a clear central zone through the vitreous humor, called the hyaloid canal or Cloquet's canal (Mammalian Phenotype Ontology, MP_0012537)
Link: http://www.informatics.jax.org/searches/Phat.cgi?id=MP:0012537
